GO term: cortical endoplasmic reticulum
Species: Canis lupus familiaris
Database: Gene Ontology annotations
Description: A cortical network of highly dynamic tubules that are juxtaposed to the plasma membrane and undergo ring closure and tubule-branching movements.
Identifier: GO:0032541
Synonyms: cortical ER
Parent terms: is a endoplasmic reticulum tubular network; part of cell cortex
Aspect: cellular component
Evidence codes: IBA biological aspect of ancestor; IEA electronic annotation

Genes annotated directly (1):
- STIMATE: is active in, IBA | located in, IEA

Genes annotated directly: located in, IEA (5):
- ARV1 (ARV1 homolog, fatty acid homeostasis modulator)
- ASPH (aspartate beta-hydroxylase)
- C2CD2L (C2CD2 like)
- OSBPL5 (oxysterol binding protein like 5)
- OSBPL8 (oxysterol binding protein like 8)
